HIPK2 (homeodomain interacting protein kinase 2)
Homo sapiens, KEA3, PTMsigDB library

Content: substrates from PTMsigDB

Substrates (19):
- PML (PML nuclear body scaffold)
- CREB1 (cAMP responsive element binding protein 1)
- RUNX1 (RUNX family transcription factor 1)
- SIAH2 (siah E3 ubiquitin protein ligase 2)
- CTBP1 (C-terminal binding protein 1)
- HIPK2 (homeodomain interacting protein kinase 2)
- NOTCH1 (notch receptor 1)
- CBX4 (chromobox 4)
- ZBTB4 (zinc finger and BTB domain containing 4)
- CTBP2 (C-terminal binding protein 2)
- SIRT1 (sirtuin 1)
- TP63 (tumor protein p63)
- KLF3 (KLF transcription factor 3)
- CEBPB (CCAAT enhancer binding protein beta)
- HMGA1 (high mobility group AT-hook 1)
- PPM1D (protein phosphatase, Mg2+/Mn2+ dependent 1D)
- MECP2 (methyl-CpG binding protein 2)
- TP53 (tumor protein p53)
- CDKN1B (cyclin dependent kinase inhibitor 1B)
